Organism: Sus scrofa
Source: Gene Ontology annotations
Aspect: biological process
Evidence codes: IEA electronic annotation

Genes annotated directly (3):
- EDEM1 (ER degradation enhancing alpha-mannosidase like protein 1): involved in, IEA
- EDEM2 (ER degradation enhancing alpha-mannosidase like protein 2): involved in, IEA
- BCAP31 (B cell receptor associated protein 31): involved in, IEA

GO term: positive regulation of retrograde protein transport, ER to cytosol
Any process that activates or increases the frequency, rate or extent of retrograde protein transport, ER to cytosol.
Identifier: GO:1904154
Synonyms: positive regulation of protein dislocation from ER; positive regulation of protein retrotranslocation from ER; positive regulation of retrograde protein transport, endoplasmic reticulum to cytosol; up regulation of protein dislocation from ER; up regulation of retrograde protein transport, endoplasmic reticulum to cytosol; up regulation of retrograde protein transport, ER to cytosol
Parent terms: is a positive regulation of protein transport; is a regulation of retrograde protein transport, ER to cytosol
Regulates: positively regulates retrograde protein transport, ER to cytosol
